TRPC1
Homo sapiens, Harmonizome dataset Pathway Commons Protein-Protein Interactions

transient receptor potential cation channel, subfamily C, member 1. The protein encoded by this gene is a membrane protein that can form a non-selective channel permeable to calcium and other cations. The encoded protein appears to be induced to form channels by a receptor tyrosine kinase-activated phosphatidylinositol second messenger system and also by depletion of intracellular calcium stores. Two transcript variants encoding different isoforms have been found for this gene. [provided by RefSeq, Oct 2011] (NCBI Entrez Gene Database, 7220)

Link: http://www.ncbi.nlm.nih.gov/gene/7220
Set type: interacting protein
Association: protein-protein associations from low-throughput or high-throughput protein-protein interaction data
Measurement: association by data aggregation

Genes (123):
ACTA2, ACTG2, ACTN2, ACTN3, AKAP9, BMPR2, CALD1, CALM1, CAMK2A, CAMK2B, CAMK2D, CAMK2G, CAV1, CNGA1, CNGB1, CPLX1, DES, DLG4, DMD, ELAVL1, GRIA1, GRIN1, GRIN2A, GRIN2B, GRIN2C,
GRIN2D, GRM1, HOMER1, HOMER3, ITGA1, ITGB5, ITPR1, ITPR2, ITPR3, LMOD1, MDFI, MX1, MYBPC1, MYBPC2, MYBPC3, MYH11, MYH3, MYH6, MYH8, MYL1, MYL12B, MYL2, MYL3, MYL4, MYL6,
MYL6B, MYL9, NEB, NEFL, NFATC1, NFATC2, NFATC3, NRF1, ORAI1, PKD2, PLA2G4A, PPFIA1, PPFIA2, PPFIA3, PPFIA4, PPP3CA, PPP3CB, PPP3R1, PRKCA, PRKCB, PRKCD, PRKCZ, PSEN1, PSEN2, PXN,
PYGB, PYGL, PYGM, RAB3A, RASGRF1, RASGRF2, RASGRP1, RASGRP2, RASGRP4, RHO, RHOA, RIMS1, SLC17A7, SNAP25, SORBS1, SORBS3, STIM1, STX1A, STXBP1, SYT1, SYT5, TCAP, TLN1, TMOD1, TNFRSF1A,
TNNC1, TNNC2, TNNI1, TNNI2, TNNI3, TNNT1, TNNT2, TNNT3, TPM1, TPM2, TPM3, TPM4, TRPC3, TRPC4, TRPC4AP, TRPC5, TRPC6, TSPOAP1, TTN, UNC13B, VAMP2, VCL, VIM
